Organism: Rattus norvegicus
Source: Gene Ontology annotations
Aspect: biological process
Evidence codes: IEA electronic annotation; ISO sequence orthology; ISS sequence or structural similarity

Genes annotated directly (10):
- Arhgap35 (Rho GTPase activating protein 35): involved in, ISS; IEA; ISO
- Carmil2 (capping protein regulator and myosin 1 linker 2): involved in, ISO
- Cd151 (CD151 molecule (Raph blood group)): acts upstream of or within, ISO
- Flna (filamin A): involved in, IEA; ISO
- Mrtfa (myocardin related transcription factor A): involved in, ISO
- Pard3 (par-3 family cell polarity regulator): acts upstream of or within, ISO
- Pdcd10 (programmed cell death 10): involved in, ISO
- Rhoa (ras homolog family member A): involved in, ISS
- Tmeff2 (transmembrane protein with EGF-like and two follistatin-like domains 2): acts upstream of or within, ISO
- Tor1a (torsin family 1, member A): involved in, ISS; IEA; ISO

Genes annotated directly: involved in, ISS; ISO (4):
Cd44, Ddr1, Ceacam1, Pdpn

Shown not to apply (1):
- Lcp1 (lymphocyte cytosolic protein 1): involved in, ISO

Further genes annotated to more specific terms (14):
- Mmp12 (matrix metallopeptidase 12)
- Wnt7a (Wnt family member 7A)
- Itga5 (integrin subunit alpha 5)
- Acvrl1 (activin A receptor like type 1)
- Lrg1 (leucine-rich alpha-2-glycoprotein 1)
- Plet1 (placenta expressed transcript 1)
- Ajuba (ajuba LIM protein)
- Col5a1 (collagen type V alpha 1 chain)
- Arhgap24 (Rho GTPase activating protein 24)
- Adam17 (ADAM metallopeptidase domain 17)
- Scnn1g (sodium channel epithelial 1 subunit gamma)
- Hbegf (heparin-binding EGF-like growth factor)
- Msx2 (msh homeobox 2)
- Scnn1b (sodium channel epithelial 1 subunit beta)

GO term: wound healing, spreading of cells
The migration of a cell along or through a wound gap that contributes to the reestablishment of a continuous surface.
Identifier: GO:0044319
Synonyms: cell migration involved in wound healing epiboly
Parent terms: is a cell migration; part of epiboly involved in wound healing
Child terms with annotated genes: wound healing, spreading of epidermal cells (14)
